LIPG (Homo sapiens): relations recorded in MSigDB transcription factor motif sets

LIPG has its expression controlled by CEBPA; CEBPD; GATA1; POU2F1; POU3F2; POU6F1; RXRB; SREBF1.